Organism: Xenopus laevis
Source: Alliance of Genome Resources disease annotations
Evidence codes: IEA electronic annotation

Associated genes (2):
- rps29.S (ribosomal protein S29 S homeolog): implicated via orthology, IEA based on RPS29 (Hsa)
- rps29.L (ribosomal protein S29 L homeolog): implicated via orthology, IEA based on RPS29 (Hsa)

Disease: Diamond-Blackfan anemia 13
A Diamond-Blackfan anemia that has material basis in heterozygous mutation in the RPS29 gene on chromosome 14q21.3.
Identifier: DOID:0111889
Synonyms: DBA13; RPS29-related condition; RPS29-related Diamond-Blackfan anemia
Parent terms: is a autosomal dominant disease; is a Diamond-Blackfan anemia
